KMS-11
Homo sapiens, Enrichr library DepMap CRISPR GeneDependency CellLines 2023

Set type: genes whose CRISPR knockout reduces the fitness of a cancer cell line
Resource: https://depmap.org/

Genes (546):
FAM91A1, SMG8, ANXA9, TAGLN2, KIF18B, INTS10, INTS13, SLC25A5, HOXC10, HAPLN2, SMUG1, LRRC37A3, RICTOR, RBSN, RBM10, SNRPD3, SVBP, GLI1, OR1D5, DDX19A, PPIH, ARHGEF5, PHC1, SPRR1B, SPRR1A,
EIF5AL1, MMP19, INTS14, PTP4A1, SMG1, RNASEK, HARS2, VPS52, SEMA4A, TSC2, TSEN34, NABP2, INTS4, STIP1, RGP1, TCF4, EP300, MRPL58, CHTOP, SOS1, RHOA, BAHD1, CXXC1, TOR2A, MRPL16,
MED7, CA5A, C17orf58, CBFB, COIL, BRD2, SDHB, ACTR5, LCE2C, ELOF1, CRIP2, GLMN, PEAR1, CSDC2, DAXX, DCAF15, VPS45, SLC38A2, GART, VOPP1, CCNT1, ITGA7, RPRD2, CENPO, NFKB1,
HSF1, CXADR, SP1, LSM12, HNRNPA1L2, ARID1A, KIAA2013, PDZK1, CYB561D1, ADSS2, DCST2, WDR36, SUZ12, H2BC3, FAF2, LCE3A, NACA2, NDUFA2, AAAS, NME2, TMEM121, PCNP, ZNF217, YWHAZ, KRTAP4-3,
EEF1A1, CEP55, TACC3, PRKCE, NDUFS2, SSBP3, CCDC144A, DPY19L2, MGAT1, NMNAT1, PGM3, MAP3K12, DUXA, MARCHF5, STAMBP, FPGS, ARHGAP30, RAB6A, ALDOC, STK11, TSGA10IP, WDR26, KRTAP5-1, HNRNPD, CDK6,
TPRKB, TGFBRAP1, LIX1L, ADAMTS4, RARG, SLC38A5, NAMPT, FRS2, RMI2, VTI1B, CLK2, H2AC21, GCN1, CD2BP2, PPP6C, CCM2, CCND2, RPS10, VEZT, BRCA2, PLA2G12A, PABIR1, MAF, NUTM2A, RASA2,
HNRNPA1, TSPAN31, DDIT3, TRNAU1AP, PLEKHN1, KCTD10, GLS, PRUNE1, ZNF592, NDUFB1, RPL23A, MIX23, NUDT17, COPS7B, IMMT, PDCD6, SLC25A38, IRS2, PTBP1, MEF2D, ORMDL2, MTHFD1, SSBP1, PPCS, GBA1,
PTP4A2, NFRKB, DICER1, CD177, ELL2, SNRNP48, MYO1A, KRT8, BAP1, CIT, STT3A, ARHGEF11, DDN, RBM15, RNF41, DROSHA, VPS54, MRPL9, FLII, TRIM28, GPAT2, SMARCC2, ENO1, SMAD7, LEMD3,
COA5, OR10P1, KRTAP10-9, CCNF, INHBE, SUMO2, TEDC1, LYSMD1, KRTAP19-3, RHBDF1, ZFP36L2, INHBC, COQ2, ATF7, UQCR11, MED24, TADA3, TPM3, KDM5C, VPS16, PPP1R1A, CHCHD3, HJV, UNC50, KDM1A,
SAP130, CDIN1, VAPA, RPL36A, PRDM10, PHF12, INS, CC2D1B, HSP90AA1, PRCC, S100A14, SCYL1, RPL7L1, MTA1, SUPT7L, TADA1, PGLYRP3, ZMYND8, TAF3, RRN3, IKZF3, BTAF1, CLDN6, OR2AP1, UMPS,
HEATR3, HEXIM1, SETDB1, ARF1, LTAP1, TPSAB1, ZMYND11, RIT1, ZC3H13, EMC4, MED10, LDLRAD1, LCE1B, PYM1, PLCG1, SHLD2, DOLK, POLQ, HMGN1, UGP2, RPSA, FGFR3, LIG1, METTL1, DOT1L,
MYB, LAMTOR1, FCRL6, FBXO11, RPS2, POU2AF1, HDAC1, MICOS10, MRPL12, SLC2A1, ITGB7, INTS15, METTL15, PPOX, CSH2, RUNX2, DPY30, BMF, SCNM1, MRPL17, CYP27B1, RFK, PTGES3, CDC42SE1, HOXC11,
STAC3, TEN1, MBNL1, MED13, RNF168, DPM3, TUFM, DHODH, ACAP3, BLTP2, KIFBP, ENTREP3, COA7, AQP10, HOXC9, DLST, PKLR, LLPH, GGT1, MED19, FUBP1, LAMTOR4, DHX40, ASPSCR1, RPL15,
IDH3A, LGALS9B, MYG1, THRAP3, RMDN3, ATIC, MT2A, MED23, TAFAZZIN, ENSA, NUDT16L1, IRF2, PIM2, ATP5MC2, UBE2V1, NRDC, MRPL20, VANGL2, CWC25, CIART, THOC6, NIPBL, AK2, SDHA, BCL2,
CHUK, ATP23, IST1, NFE2L3, H3-3B, LCE3C, GCSH, SNAP29, ZBTB7B, NFKBIA, NXT1, RAB13, LGALS9, RUNX3, LMNA, PRKD3, USF1, STARD7, GLS2, TAF5L, CAD, RPL35A, CHD8, ARID3B, OS9,
LRP1, PICALM, STX4, TADA2B, RRAGA, EEF1AKMT3, ZFC3H1, RCOR1, PEX11B, CAB39, UBE4B, SP7, ATP1B3, NFKB2, TRIM46, GATAD2B, SUOX, ZDHHC11, ARHGAP11A, LCE1F, GMNN, SETD2, KRTCAP2, OR51I2, ADAMTSL4,
KAT7, OR10A4, H2AC7, MIOS, C1orf56, SUPT3H, SMS, DUSP22, XRCC2, PDCD6IP, SCAF4, TXNRD1, RPL6, APOA2, NDUFB4, BRMS1, SUPT20H, SLC16A1, CAND1, IFITM2, KLHL11, COXFA4, ZBTB39, SET, ATP2C1,
RFX5, RRP36, PRPF39, TAF6L, DNAJB6, BRPF1, AVIL, UFM1, KMT2E, RPL21, C9orf78, DGKA, RELA, IGF1R, CS, CPD, HK2, CARM1, LST1, MED16, KIF14, DRAP1, ADAT3, SREK1, MED25,
ATP8B2, DPM2, SIGLEC11, GOLT1B, MEAF6, AQP12B, NPM1, RPL13A, FAM25A, RELB, TMSB10, EED, SNRPA, OST4, MLX, MAEA, KEAP1, TFAP4, NFATC2IP, HOXC13, PPP6R3, SHC1, TARBP2, EFNA3, ANKRD65,
TLE3, PMVK, DDA1, CIRSR, MTA2, SETD1B, KCNJ9, PIK3CA, GPI, MRPL24, PGAP6, HOXC4, VPS39, DDX39A, ZBTB38, UBAP2L, FURIN, CADM4, SEPTIN2, CCNC, MIP, KDM8, SFR1, GRAP, ZC3H3,
HAX1, LRRC71, H2BC18, UQCRB, OR6C6, SMARCD1, WDR70, CREBBP, CENPP, KRTAP21-1, EAF1, AGAP2, CITED2, SLC31A1, COX6C, AGAP9, TAF13, POM121, PRAMEF20, KRTAP10-1, EXOC2, RPRD1B, CASC3, TAF11, IRF4,
AFF1, MYBL2, FCGR1A, SLC4A7, PFAS, TRAF2, HIKESHI, CNOT7, ARID4B, TOX4, TKT, CNPY2, STEEP1, POGZ, KAT6A, TSC1, WDR59, DHX29, MZF1, IKBKB, USP21
